Organism: Homo sapiens
Source: miEAA, miRTarBase mature

microRNAs (149):
- hsa-miR-4311
- hsa-miR-6886-3p
- hsa-miR-938
- hsa-miR-6867-3p
- hsa-miR-211-5p
- hsa-miR-6841-3p
- hsa-miR-1276
- hsa-miR-302d-5p
- hsa-miR-5006-3p
- hsa-miR-7977
- hsa-miR-302e
- hsa-miR-6833-3p
- hsa-miR-583
- hsa-miR-5088-3p
- hsa-let-7g-3p
- hsa-miR-4471
- hsa-miR-520e-3p
- hsa-miR-8059
- hsa-miR-302a-3p
- hsa-miR-3646
- hsa-miR-98-5p
- hsa-miR-4744
- hsa-miR-450a-1-3p
- hsa-miR-627-3p
- hsa-miR-302d-3p
- hsa-miR-6778-3p
- hsa-miR-384
- hsa-miR-147a
- hsa-miR-644a
- hsa-miR-144-3p
- hsa-miR-4784
- hsa-miR-33b-3p
- hsa-miR-520b-3p
- hsa-miR-548t-5p
- hsa-miR-4509
- hsa-miR-4713-5p
- hsa-miR-1185-5p
- hsa-miR-487a-5p
- hsa-miR-3120-3p
- hsa-miR-203a-5p
- hsa-miR-5192
- hsa-miR-590-3p
- hsa-miR-520a-3p
- hsa-miR-519d-5p
- hsa-miR-6836-3p
- hsa-miR-548az-5p
- hsa-miR-9-5p
- hsa-miR-6873-3p
- hsa-miR-30c-5p
- hsa-miR-215-5p
- hsa-miR-519e-3p
- hsa-miR-632
- hsa-miR-6847-5p
- hsa-miR-629-3p
- hsa-miR-515-5p
- hsa-miR-569
- hsa-miR-623
- hsa-miR-6845-3p
- hsa-miR-942-5p
- hsa-miR-6791-3p
- hsa-miR-4644
- hsa-miR-144-5p
- hsa-miR-3919
- hsa-miR-373-3p
- hsa-miR-34a-5p
- hsa-miR-204-5p
- hsa-miR-519a-3p
- hsa-miR-515-3p
- hsa-miR-141-5p
- hsa-miR-18a-3p
- hsa-miR-3679-5p
- hsa-miR-3685
- hsa-miR-4288
- hsa-miR-4768-5p
- hsa-miR-935
- hsa-miR-6776-3p
- hsa-miR-372-3p
- hsa-miR-4259
- hsa-miR-489-3p
- hsa-miR-4287
- hsa-miR-3911
- hsa-miR-599
- hsa-miR-513b-3p
- hsa-miR-6504-3p
- hsa-miR-5695
- hsa-miR-346
- hsa-miR-520c-3p
- hsa-miR-6880-3p
- hsa-miR-324-3p
- hsa-miR-185-5p
- hsa-miR-5011-5p
- hsa-miR-101-3p
- hsa-miR-4775
- hsa-miR-654-3p
- hsa-miR-519b-3p
- hsa-miR-1277-5p
- hsa-miR-4445-5p
- hsa-miR-148a-5p
- hsa-miR-497-3p
- hsa-miR-4799-5p
- hsa-miR-548ah-5p
- hsa-miR-3150b-3p
- hsa-miR-1913
- hsa-let-7a-2-3p
- hsa-miR-3609
- hsa-miR-548t-3p
- hsa-miR-1257
- hsa-miR-548ap-3p
- hsa-miR-520d-3p
- hsa-miR-4425
- hsa-miR-4306
- hsa-miR-605-5p
- hsa-miR-302b-3p
- hsa-miR-1915-5p
- hsa-miR-487b-5p
- hsa-miR-302b-5p
- hsa-miR-4685-3p
- hsa-miR-539-5p
- hsa-miR-889-3p
- hsa-miR-7113-3p
- hsa-miR-3163
- hsa-miR-15b-5p
- hsa-miR-4755-5p
- hsa-miR-502-5p
- hsa-miR-659-3p
- hsa-miR-3529-3p
- hsa-miR-449a
- hsa-miR-5009-3p
- hsa-miR-548aa
- hsa-miR-3161
- hsa-miR-519c-3p
- hsa-miR-519e-5p
- hsa-miR-4756-3p
- hsa-miR-26b-5p
- hsa-miR-100-3p
- hsa-miR-190a-3p
- hsa-miR-1292-5p
- hsa-miR-192-5p
- hsa-miR-6832-3p
- hsa-miR-302c-3p
- hsa-miR-3928-3p
- hsa-miR-3157-3p
- hsa-miR-4790-3p
- hsa-miR-4469
- hsa-miR-410-3p
- hsa-miR-5680
- hsa-miR-3915
- hsa-miR-3940-3p
- hsa-miR-6829-3p

microRNA set: POU2F1
